Gene set: retinal cone cell differentiation
Species: Danio rerio
Database: FishEnrichr library Phenotype GeneRIF Predicted zscore
Set type: genes predicted for the term from their co-expression with genes already linked to it

Genes (57):
akt2, bdh2, bhlhe22, cdc14aa, cdh2, cep290, cntn1b, crb1, crb2a, dusp6, elovl4b, fezf2, foxo4, fus, gatd3l, gbx2, gja10b, grifin, guca1ab.1, guca1c, hmx1, hs3st3l, inaa, inab, irx4a,
isl1a, jam3b, lhx4, myh10, myo18aa, myo1b, ndrg1b, nme2a, nr2e3, nrl, opn1lw1, opn1lw2, opn1sw2, opn4.1, pals1a, pax6a, pax6b, prnpa, rbp3, rho, rhol, sema6d, six3b, six6b, six7,
sox5, tbx2b, tfap2a, thrb, unc119a1, vsx1, vsx2
